Organism: Rattus norvegicus
Source: Gene Ontology annotations
Aspect: biological process
Evidence codes: IBA biological aspect of ancestor

Genes annotated directly (1):
- Elp1 (elongator acetyltransferase complex subunit 1): involved in, IBA

GO term: tRNA wobble base 5-methoxycarbonylmethyl-2-thiouridinylation
The process whereby a wobble base uridine residue in a tRNA is modified to 5-methoxycarbonylmethyl-2-thiouridine.
Identifier: GO:0002926
Synonyms: mcm5 modification; mcm5s2U34 biosynthesis; tRNA wobble base 5-methoxycarbonylmethyl-2-thiouridine biosynthesis
Parent terms: is a tRNA wobble uridine modification
